scleroderma, systemic; systemic scleroderma
Homo sapiens, Harmonizome dataset GAD Gene-Disease Associations

disease cluster belonging to disease group immune (Genetic Association Database)

Set type: disease
Association: gene-disease associations curated from genetic association studies
Measurement: genetic association by data aggregation from genome-wide association and other genetic association studies

Genes (20):
ACE, CCN2, CD247, HLA-C, HLA-DQA1, HLA-DQB1, HLA-DRB1, IL10, IL6, IRF5, KIR2DL2, KIR2DS2, MMP12, MMP14, MMP2, MMP9, NOS3, STAT4, TGFB1, XK
